Organism: Mus musculus
Source: miEAA, KEGG mature

microRNAs (9):
mmu-miR-376a-3p, mmu-miR-301b-3p, mmu-miR-3064-3p, mmu-miR-5127, mmu-miR-129-5p, mmu-miR-136-5p, mmu-miR-5125, mmu-miR-3110-5p, mmu-miR-150-5p

microRNA set: Mismatch repair
